# pyrimidine ribonucleoside metabolic process

Organism: Arabidopsis thaliana
Source: Gene Ontology annotations
Aspect: biological process
Evidence codes: IBA biological aspect of ancestor; IDA direct assay

The chemical reactions and pathways involving any ribonucleoside, a nucleoside in which pyrimidine base is linked to a ribose (beta-D-ribofuranose) molecule.

Genes annotated directly (1):
- AT1G49350 (pfkB-like carbohydrate kinase family protein): involved in, IDA PMID:33290549; IBA

Further genes annotated to more specific terms (11):
- AT4G29570 (Cytidine/deoxycytidylate deaminase family protein)
- AT4G29580 (Cytidine/deoxycytidylate deaminase family protein)
- AT4G29600 (Cytidine/deoxycytidylate deaminase family protein)
- AT4G29610 (Cytidine/deoxycytidylate deaminase family protein)
- AT4G29620 (Cytidine/deoxycytidylate deaminase family protein)
- AT4G29630 (Cytidine/deoxycytidylate deaminase family protein)
- AT4G29640 (Cytidine/deoxycytidylate deaminase family protein)
- AT4G29650 (Cytidine/deoxycytidylate deaminase family protein)
- CDA1 (cytidine deaminase 1)
- RSW10 (Ribose 5-phosphate isomerase, type A protein)
- URH1 (uridine-ribohydrolase 1)

Identifier: GO:0046131
Synonyms: pyrimidine ribonucleoside metabolism
Parent terms: is a pyrimidine nucleoside metabolic process; is a ribonucleoside metabolic process
Child terms with annotated genes: cytidine metabolic process (1); uridine metabolic process (11); pyrimidine ribonucleoside biosynthetic process (10); pyrimidine ribonucleoside catabolic process (2)
